leukocyte homeostasis
Homo sapiens, Harmonizome dataset GO Biological Process Annotations 2015

The process of regulating the proliferation and elimination of cells of the immune system such that the total number of cells of a particular cell type within a whole or part of an organism is stable over time in the absence of an outside stimulus. (Gene Ontology, GO_0001776)

Link: http://amigo.geneontology.org/amigo/term/GO:0001776
Set type: biological process

Genes (53):
JAK3, MEF2C, SH2B2, HIF1A, ZC3H8, BCL2L11, PDE4B, PPP3CB, CACNA1F, RC3H1, FADD, NCKAP1L, STAT5B, IKBKG, SPNS2, ABL1, SPTA1, TNFSF14, SKIL, LAT, FLT3, PIK3CD, TNFRSF13B, TNFSF13B, PPP2R3C,
ANXA1, TNFRSF13C, BAX, BCL2, FOXN1, BAK1, MECOM, TGFB1, RC3H2, TNFAIP3, CORO1A, NKX2-3, GAPT, SLC46A2, PMAIP1, P2RX7, IKBKB, JAM3, CHST3, CCNB2, LYN, CASP3, STAT5A, FOXP3, MEN1,
RIPK3, RAG1, SLC40A1
